AK1
Homo sapiens, miEAA, NPInter mature

microRNAs (4):
hsa-miR-769-3p hsa-miR-132-3p hsa-miR-4302 hsa-miR-2277-3p
